# protein transport to vacuole involved in ubiquitin-dependent protein catabolic process via the multivesicular body sorting pathway

Organism: Aspergillus nidulans FGSC A4
Source: Gene Ontology annotations
Aspect: biological process
Evidence codes: IBA biological aspect of ancestor; IDA direct assay; IEA electronic annotation

The process of directing proteins towards the vacuole that contributes to protein catabolism via the multivesicular body (MVB) pathway.

Genes annotated directly (4):
- ANIA_07037 (ESCRT-II subunit protein VPS36): involved in, IBA; IEA
- ANIA_07106 (ESCRT-II subunit protein SNF8): involved in, IBA; IEA
- ANIA_10129 (ESCRT-I subunit protein VPS28): involved in, IBA; IEA
- hulA: involved in, IDA PMID:20002879; IEA

Genes annotated directly: involved in, IBA (4):
ANIA_00831 bro1 hse1 vps27

Genes annotated directly: involved in, IEA (6):
ANIA_00777, ANIA_03003, ANIA_05710, ANIA_06898, ANIA_06920, snf7

Identifier: GO:0043328
Synonyms: protein targeting to vacuole during ubiquitin-dependent protein breakdown via the MVB pathway; protein targeting to vacuole during ubiquitin-dependent protein degradation via the MVB pathway; protein vacuolar targeting during ubiquitin-dependent protein catabolic process via the MVB pathway; protein vacuolar targeting during ubiquitin-dependent protein catabolism via the MVB pathway; protein-vacuolar targeting during ubiquitin-dependent protein breakdown via the MVB pathway; protein-vacuolar targeting during ubiquitin-dependent protein degradation via the MVB pathway
Parent terms: is a intracellular protein transport; is a late endosome to vacuole transport via multivesicular body sorting pathway; is a protein localization to vacuole; is a establishment of protein localization to vacuole; part of ubiquitin-dependent protein catabolic process via the multivesicular body sorting pathway
